# amide biosynthetic process

Organism: Homo sapiens
Source: Harmonizome dataset GO Biological Process Annotations 2025
Set type: biological process
Association: gene-biological process associations from curated gene annotations
Measurement: association by literature curation

The chemical reactions and pathways resulting in the formation of an amide, any derivative of an oxoacid in which an acidic hydroxy group has been replaced by an amino or substituted amino group. (Gene Ontology, GO_0043604)

Genes (71):
- NAGS (N-acetylglutamate synthase)
- PPCS (phosphopantothenoylcysteine synthetase)
- TLCD3B (TLC domain containing 3B)
- GGT5 (gamma-glutamyltransferase 5)
- SPTSSA (serine palmitoyltransferase small subunit A)
- PANK1 (pantothenate kinase 1)
- SMPD2 (sphingomyelin phosphodiesterase 2)
- VAPA (VAMP associated protein A)
- CLN8 (CLN8 transmembrane ER and ERGIC protein)
- GGTLC1 (gamma-glutamyltransferase light chain 1)
- SPTLC2 (serine palmitoyltransferase long chain base subunit 2)
- AANAT (aralkylamine N-acetyltransferase)
- PNPLA1 (patatin like domain 1, omega-hydroxyceramide transacylase)
- ALOX12B (arachidonate 12-lipoxygenase, 12R type)
- SAMD8 (sterile alpha motif domain containing 8)
- PPCDC (phosphopantothenoylcysteine decarboxylase)
- PANK4 (pantothenate kinase 4 (inactive))
- CERS6 (ceramide synthase 6)
- ASAH1 (N-acylsphingosine amidohydrolase 1)
- CHAC2 (ChaC glutathione specific gamma-glutamylcyclotransferase 2)
- OSBP (oxysterol binding protein)
- GCLC (glutamate-cysteine ligase catalytic subunit)
- GNE (glucosamine (UDP-N-acetyl)-2-epimerase/N-acetylmannosamine kinase)
- SPTLC1 (serine palmitoyltransferase long chain base subunit 1)
- CYP4F22 (cytochrome P450 family 4 subfamily F member 22)
- COASY (Coenzyme A synthase)
- LDLR (low density lipoprotein receptor)
- DCAKD (dephospho-CoA kinase domain containing)
- GGT6 (gamma-glutamyltransferase 6)
- MGST2 (microsomal glutathione S-transferase 2)
- OTC (ornithine transcarbamylase)
- NANS (N-acetylneuraminate synthase)
- ACOT7 (acyl-CoA thioesterase 7)
- GBA1 (glucosylceramidase beta 1)
- GGTLC2 (gamma-glutamyltransferase light chain 2)
- CERS4 (ceramide synthase 4)
- SGMS1 (sphingomyelin synthase 1)
- GGT7 (gamma-glutamyltransferase 7)
- GGTLC3 (gamma-glutamyltransferase light chain family member 3)
- ABCA8 (ATP binding cassette subfamily A member 8)
- ASAH2 (N-acylsphingosine amidohydrolase 2)
- ASS1 (argininosuccinate synthase 1)
- CARNS1 (carnosine synthase 1)
- CERS3 (ceramide synthase 3)
- ASMT (acetylserotonin O-methyltransferase)
- SPTLC3 (serine palmitoyltransferase long chain base subunit 3)
- MYCBP2 (MYC binding protein 2)
- FA2H (fatty acid 2-hydroxylase)
- SOAT1 (sterol O-acyltransferase 1)
- SMPD1 (sphingomyelin phosphodiesterase 1)
- GGTA1 (glycoprotein alpha-galactosyltransferase 1 (inactive))
- MECR (mitochondrial trans-2-enoyl-CoA reductase)
- PANK3 (pantothenate kinase 3)
- SLC25A15 (solute carrier family 25 member 15)
- CERS2 (ceramide synthase 2)
- PANK2 (pantothenate kinase 2)
- CHAC1 (ChaC glutathione specific gamma-glutamylcyclotransferase 1)
- AGK (acylglycerol kinase)
- SLC25A2 (solute carrier family 25 member 2)
- PM20D1 (peptidase M20 domain containing 1)
- ALOXE3 (arachidonate epidermal lipoxygenase 3)
- SPTSSB (serine palmitoyltransferase small subunit B)
- DEGS1 (delta 4-desaturase, sphingolipid 1)
- HAGH (hydroxyacylglutathione hydrolase)
- SGMS2 (sphingomyelin synthase 2)
- DEGS2 (delta 4-desaturase, sphingolipid 2)
- GGT1 (gamma-glutamyltransferase 1)
- GCLM (glutamate-cysteine ligase modifier subunit)
- CERS1 (ceramide synthase 1)
- SMPD4 (sphingomyelin phosphodiesterase 4)
- NANP (N-acetylneuraminic acid phosphatase)

Link: http://amigo.geneontology.org/amigo/term/GO:0043604
